Set: hint1
Species: Homo sapiens
Database: Harmonizome dataset GeneRIF Biological Term Annotations
Description: histidine triad nucleotide binding protein 1. The protein encoded by this gene can hydrolyze substrates such as AMP-morpholidate, AMP-N-alanine methyl ester, AMP-alpha-acetyl lysine methyl ester, and AMP-NH2. The encoded protein interacts with these substrates via a histidine triad motif, which is part of the loop that binds to the substrate. This gene has been found to be a tumor suppressing gene. Several transcript variants, but only one of them protein-coding, have been found for this gene. [provided by RefSeq, Dec 2012] (NCBI Entrez Gene Database, 3094)
Set type: biological term
Association: gene-biological term associations from literature-supported statements describing functions of genes
Measurement: association by literature curation

Genes (10):
PRKCG, NFKB1, BTF3, CDKN1B, SRC, CTNNBIP1, NDRG1, HINT1, ODC1, USF2
